Organism: Homo sapiens
Source: DSigDB
Evidence: PubChem bioassay activity

Targets (7):
- HIF1A (hypoxia inducible factor 1 subunit alpha): Potency 12.5893 uM
- THPO (thrombopoietin): Potency 12.5893 uM
- DRD1 (dopamine receptor D1): Potency 5.0119 uM
- TDP1 (tyrosyl-DNA phosphodiesterase 1): Potency 17.6377 uM
- CYP1A2 (cytochrome P450 family 1 subfamily A member 2)
- STK33 (serine/threonine kinase 33)
- CYP2D6 (cytochrome P450 family 2 subfamily D member 6 (gene/pseudogene)): Potency 5.0119 uM; Potency 15.8489 uM

Compound: Benzamil
